Gene set: olfactory nerve formation (GO:0021628)
Species: Danio rerio
Database: FishEnrichr library GO Biological Process GeneRIF
Set type: genes linked to the term through PubMed papers that mention both

Genes (10):
- 192346
- galr2b (galanin receptor 2b)
- kcnn1b (potassium calcium-activated channel subfamily N member 1b)
- klf6a (KLF transcription factor 6a)
- klf7a (KLF transcription factor 7a)
- nrp1a (neuropilin 1a)
- nrp2b (neuropilin 2b)
- pvalb7 (parvalbumin 7)
- s100b (S100 calcium binding protein, beta (neural))
- spred2b (sprouty related EVH1 domain containing 2b)
